Organism: Homo sapiens
Source: Probes & Drugs

Targets (4):
- TSHR (thyroid stimulating hormone receptor): biochemical pActivity 5.3
- TGR: biochemical pActivity 4.3
- MAPT (microtubule associated protein tau): biochemical pActivity 5.35
- ALDH1A1 (aldehyde dehydrogenase 1 family member A1): biochemical pActivity 4.6

Compound: PD230306
